# PMC3077082__F2

Organism: Homo sapiens
Source: Harmonizome dataset PFOCR Pathway Figure Associations 2024
Set type: pathway
Association: protein-pathway associations extracted from figures in published literature
Measurement: association by literature curation

Microbial manipulation of receptor crosstalk in innate immunity (Pathway Figure Optical Character Recognition, )

Genes (11):
MYD88, CD4, CLEC5A, SYK, LSP1, TNF, IL6, RHOA, TLR2, TH, RAF1

Study: PMC3077082
Link: https://pfocr.wikipathways.org/figures/PMC3077082__F2.html
